# negative regulation of natural killer cell activation

Organism: Homo sapiens
Source: Gene Ontology annotations
Aspect: biological process
Evidence codes: IDA direct assay; IEA electronic annotation; IMP mutant phenotype

Any process that stops, prevents, or reduces the frequency, rate or extent of natural killer cell activation.

Genes annotated directly (7):
- HAVCR2 (hepatitis A virus cellular receptor 2): involved in, IEA
- MICA (MHC class I polypeptide-related sequence A): involved in, IDA PMID:20068167
- PIBF1 (progesterone immunomodulatory binding factor 1): involved in, IDA PMID:12516630
- CLEC12A (C-type lectin domain family 12 member A): involved in, IMP PMID:15238421; IMP PMID:31269448; IEA
- FGR (FGR proto-oncogene, Src family tyrosine kinase): involved in, IEA
- HLA-E (major histocompatibility complex, class I, E): involved in, IDA PMID:37264229
- CLNK (cytokine dependent hematopoietic cell linker): involved in, IEA

Identifier: GO:0032815
Synonyms: down regulation of natural killer cell activation; down-regulation of natural killer cell activation; downregulation of natural killer cell activation; negative regulation of NK cell activation
Parent terms: is a regulation of natural killer cell activation; is a negative regulation of lymphocyte activation
Regulates: negatively regulates natural killer cell activation
